# mitophagy (GO:0000423)

Organism: Caenorhabditis elegans
Source: WormEnrichr library GO Biological Process GeneRIF
Set type: genes linked to the term through PubMed papers that mention both

Genes (15):
- atf-7 (Transcription factor atf-7)
- cps-6 (Endonuclease G, mitochondrial)
- dlk-1 (Mitogen-activated protein kinase kinase kinase dlk-1)
- dnj-27 (DnaJ homolog subfamily C member 10;Thioredoxin domain-containing protein)
- fis-1 (FIS1-related protein fis-1)
- hif-1 (Hypoxia-inducible factor 1;PAS domain-containing protein)
- lgg-2 (Protein lgg;Protein lgg-2)
- mce-1 (Methylmalonyl-CoA epimerase, mitochondrial)
- mev-1 (Succinate dehydrogenase cytochrome b560 subunit, mitochondrial)
- pdr-1 (E3 ubiquitin-protein ligase parkin;RBR-type E3 ubiquitin transferase;Ubiquitin-like domain-containing protein)
- phb-1 (Mitochondrial prohibitin complex protein 1)
- phb-2 (Mitochondrial prohibitin complex protein 2)
- pmk-3 (Mitogen-activated protein kinase pmk-3;mitogen-activated protein kinase)
- sek-3 (mitogen-activated protein kinase kinase)
- ucp-4 (UnCoupling Protein (mitochondrial substrate carrier))
